Organism: Homo sapiens
Source: Harmonizome dataset Pathway Commons Protein-Protein Interactions
Set type: interacting protein
Association: protein-protein associations from low-throughput or high-throughput protein-protein interaction data
Measurement: association by data aggregation

Genes (55):
ASH2L, BACC1, CBX2, CBX3, CBX4, CD2BP2, CHD8, E2F1, E2F3, E2F4, E2F6, EED, EHMT2, HCFC1, HDAC1, HDAC2, INO80C, KANSL1, KAT8, KDM5C, KMT2A, L3MBTL1, LAS1L, MAX, MCRS1,
NAA38, NCOR1, NRF1, PCGF3, PCGF6, PELP1, PHF20, PRPF31, RBBP5, REST, RING1, RNF2, RUVBL1, RUVBL2, RYBP, SENP3, SMAD1, SUMO2, SUMO3, TAF1, TAF4, TAF6, TAF7, TAF9, TEX10,
TFDP1, TULP3, UBC, WDR5, YAF2

Set: MGA
MGA, MAX dimerization protein.  (NCBI Entrez Gene Database, 23269)
Link: http://www.ncbi.nlm.nih.gov/gene/23269
